Organism: Homo sapiens
Source: Alliance of Genome Resources disease annotations
Evidence codes: IAGP association of genotype and phenotype; IEA electronic annotation

Associated genes (1):
- ANO5 (anoctamin 5): implicated, IAGP PMID:15124103; IAGP PMID:23047743; IAGP | implicated via orthology, IEA based on Ano5 (Mmu)

Disease: gnathodiaphyseal dysplasia
An osteochondrodysplasia characterized by cementoosseous lesions of the jawbones, bone fragility, bowing/cortical thickening of tubular bones, and diaphyseal sclerosis of long bones that has material basis in heterozygous mutation in the ANO5 gene on chromosome 11p14.3.
Identifier: DOID:0111533
Synonyms: GDD; gnathodiaphyseal sclerosis; Levin syndrome 2; osteogenesis imperfecta, Levin type; osteogenesis imperfecta with unusual skeletal lesions
Parent terms: is a autosomal dominant disease; is a osteogenesis imperfecta; is a Jaw Abnormalities
